Gene set: atrial
Species: Homo sapiens
Database: Harmonizome dataset GeneRIF Biological Term Annotations
Set type: biological term
Association: gene-biological term associations from literature-supported statements describing functions of genes
Measurement: association by literature curation

Genes (226):
ABCA1, ACE, ACTA2, ACTC1, ADAM10, ADAM15, ADAMTS13, ADIPOQ, ADM, ADRA2B, ADRB1, ADRB3, AGER, AGT, AGTR1, AKT1, AMPD3, ANK2, ANXA5, APLN, APOA1, ATP2A2, AVP, B2M, BMPR2,
CACNA1C, CACNA1D, CACNB2, CALR, CAMK2D, CAMK2G, CAVIN4, CCL2, CCN2, CCR2, CD34, CD40, CD40LG, CDH2, CETP, CHGA, CHI3L1, CIB1, CLCN3, COL1A1, COL3A1, CP, CREM, CRP, CST3,
CTSK, CXCL12, CXCL8, CXCR4, CYBB, CYP11B2, CYP2C19, CYP2C9, CYP4F2, DEPP1, ECE1, EDN1, EDN2, EGFR, EMD, EPHX2, ESR1, F10, F13A1, F2, F3, F5, F7, FBLN1, FGF2,
FGF3, GAP43, GATA4, GATA5, GATA6, GDF1, GDF15, GGCX, GJA1, GJA5, GNA12, GNA13, GNAQ, GP6, GREM2, GUCY1B1, HAND1, HBA1, HCN2, HCN4, HDAC6, HMOX1, HNRNPA1, HSPA8, HSPD1,
ICAM1, IGF1, IGF2R, IGFBP3, IL2, IL6, IL6R, ITGA2, ITGA5, KCNA5, KCND3, KCNE1, KCNE2, KCNE3, KCNE4, KCNE5, KCNH2, KCNIP2, KCNJ12, KCNJ2, KCNJ4, KCNJ5, KCNJ8, KCNK3, KCNN1,
KCNN2, KCNN3, KCNQ1, KIT, LMNA, LOX, MAP2K4, MAP3K20, MAP3K5, MIR106B, MIR21, MIR26A1, MIR29B1, MIR328, MIR423, MMP1, MMP2, MMP3, MMP9, MTHFR, MTR, MYH3, MYH6, NEWENTRY, NFATC1,
NFKB1, NKX2-5, NOS2, NOS3, NPPA, NPPB, NPR1, NPR2, NPR3, NR3C2, NRG1, NUP155, OXT, PAK1, PCNA, PEPD, PIK3CA, PITX2, PLA2G7, PPARG, PPARGC1A, PRKAG2, PRKAR1A, PRKCA, PTK2,
PTPN11, RAC1, RANGRF, REN, REST, RETN, RLN1, RPS6KB1, RYR2, SAA1, SCN10A, SCN1B, SCN3B, SCN4B, SCN5A, SELE, SELP, SERPIND1, SIRT1, SLC2A3, SLC30A1, SLC8A1, SLC9A1, SLN, STAT3,
SUMO1, TAC1, TBX20, TBX3, TBX5, TGFB1, TH, TIMP1, TIMP2, TLL1, TNF, TNFRSF11A, TNFRSF11B, TNFSF10, TNFSF11, TNNI1, TNNI2, TNNI3, TNNT2, TRPM7, TSEN15, VCAM1, VEGFA, VKORC1, VWF,
ZFHX3
